# Thrombocytopenia acquired amegakaryocytic

Organism: Homo sapiens
Source: Enrichr library Rare Diseases AutoRIF Gene Lists
Set type: genes associated with a disease
Resource: https://amp.pharm.mssm.edu/geneshot/

Genes (16):
RUNX1, ANG, MAG, BCR, IL11, MPL, BMF, FES, LRBA, CD244, AMT, CSF3R, GPI, SCT, TPO, CD4
